# superficial stratum of TSPaA

Organism: Mus musculus (genes given as human orthologs)
Source: Harmonizome dataset Allen Brain Atlas Adult Mouse Brain Tissue Gene Expression Profiles
Set type: tissue
Association: gene-tissue associations by differential expression of gene across tissues
Measurement: gene expression by in situ hybridization

High expression (1034):
SLC24A1, CCDC178, CEACAM1, ZCRB1, FBXW10, RALGDS, CMTM7, BLOC1S3, BHLHA15, GARRE1, ZCCHC9, IFRD2, CRIP1, TCERG1L, VASH2, SLC51A, NAPRT, RHEBL1, DCAF17, DPAGT1, TLR6, HLCS, CNOT10, SPATA9, FZD6,
JAG1, HSD3B2, SLC25A32, PAFAH2, TTLL3, CWC15, JARID2, ACTBL2, AMACR, LCK, MPG, IFNAR1, DCXR, NGRN, WBP4, AQP7, BPGM, TMEM219, MACROD1, INTS9, MYL6B, PIK3C2A, GCGR, SLC22A12, ALDH1L2,
CEP63, BRD3, IAPP, CD320, OR10V1, TNFRSF17, APLF, POLR3D, CDCP1, RBP4, NATD1, ZPR1, VMO1, UBE2T, SDSL, GPATCH2, PRCC, POLR2C, SCARA5, PNPLA2, GIN1, WDR62, RPAP2, TRIM50, CYP8B1,
REEP6, CD5, ERMP1, LUC7L, CDT1, ICAM4, QPCT, MAGEA10, GNMT, NADSYN1, LY86, DEPP1, PAN3, PCSK1, MAGT1, ZNF416, RAB7B, TMEM248, LAP3, EPPIN-WFDC6, L3MBTL1, IFITM3, MCM4, SERPINA1, CCNB3,
ADRB2, MUC13, NEMP1, GBP4, E2F1, TAP1, CARF, F2RL1, CLDN6, LGALS4, ASPN, SET, EAF2, IFFO2, FBXL4, ARF6, CIAO3, PARD6G, CDX1, UFSP1, ZSCAN12, STYXL1, TRAPPC2, UNG, SPATA6,
LAIR1, UCKL1, VWA1, ZNF672, CDC42EP2, DYNLT1, N4BP2L1, MGAT1, RBM6, SLC44A4, MED31, CCT6B, AMHR2, GSTP1, CLN3, POLR3E, SCP2D1, LMBR1L, CBR1, SLPI, CPT1B, CLDN4, FCGR2A, KDM8, ARHGAP45,
LMO1, POLE3, TASP1, NAT1, SFT2D2, NTMT1, YIPF4, CD8B, EXOC6, PARP9, LCMT1, TMEM100, SLC61A1, ENOX2, BUD23, CAVIN3, COL9A2, ARMCX3, DHRS7C, DUSP19, RTKN2, IFIT1B, CCDC93, PMCH, BAIAP2L1,
TMUB1, ADH7, GMDS, MFNG, SECTM1, IL4, LGALS2, TPPP3, MTERF1, SH3TC2, NEK5, CTNNAL1, LMTK3, ADAMTS1, RETREG1, SASS6, PDIA2, ANKRD49, DDX39B, CTSS, MMP9, UPP2, RBMX2, GAST, PGAP1,
FAM78A, HEPACAM2, CSRP1, UHRF1, CCNB1, LYRM2, PLD2, CD200R1, DCDC2, DPPA4, TLCD4, RMI1, LRRC42, PAH, NPC2, RCBTB2, AREG, PPP4C, PGLYRP1, HTR3B, KCNJ16, NXNL1, SCP2, KRT14, PIGF,
GUF1, TEPSIN, RIOK2, RBM17, ZSCAN10, GGT1, CRP, BPIFA2, GRN, ERN1, NAB2, PLPP2, ANKRD11, RNF144B, SLC15A2, SARDH, THAP2, ITIH1, NUDT1, RPA3, JADE1, EXO5, DIABLO, SMURF1, AGPAT5,
KLHDC9, CRIPTO, CBX4, CD226, LYSET, ISCA1, C1orf174, GALK1, PRSS46P, CD53, IGF2BP1, NSMCE1, ART4, REG1A, MED7, TSPAN2, LYPD3, STAMBPL1, LUM, RGS1, ZFP42, SLC22A24, PSMD10, GSTA3, CABYR,
C11orf52, PARP3, PRKD3, GNAT2, DCLRE1C, FCGRT, BSPRY, NOP14, WDR31, GBA1, CMTM8, BTN1A1, CARD11, ZBTB48, TBL3, HSD17B2, ELK4, MATN4, STX2, ARL6, CLDN8, CYP20A1, CNPY3, SMPD2, FAABTP,
COG2, SLAMF9, PLSCR1, AKT1S1, NANP, ARL2BP, ACP2, STAB1, CYP3A5, BIK, SULT1C3, FABP5, BTG3, LMCD1, UCP2, TEX56P, C19orf25, CCRL2, CHST3, PNMT, ELOF1, ITGB7, DPEP1, DNAJC24, ILF3,
CDC27, PLEKHF1, MYLK, F2RL3, TWSG1, INSL5, SNU13, CHIA, AKR1B10, ZXDC, LDLR, D2HGDH, C1orf35, PECR, ICOS, TMEM140, PELI2, ISG20, DCBLD1, ANGEL2, DERA, CIZ1, NFYB, XIRP2, LENEP,
RWDD2B, TES, NOC2L, FBXO8, IFI35, ZNF598, IGF2, OR56A4, HOXC11, ATP12A, VKORC1, FMO1, MTARC1, LHFPL4, STAT5A, ZNF43, ERP44, GOLGA7, AAR2, FAM167B, BET1, GTF2A2, IRF6, PNPLA1, MEF2B,
ARG1, PLAT, SLC25A38, THAP4, ALG9, SDCBP2, TGFB1I1, PDGFRB, CSPG5, KATNIP, APPBP2, TNRC6A, FRG1, ADM, FTCD, SIRT3, TPGS1, EPB41L5, OR1Q1, SLC4A1, TMOD2, AZGP1, CD5L, TMCO6, PNCK,
OTOA, FAM53A, PTP4A1, PSMD4, MARCKSL1, SYNGR3, IL18BP, RALGPS2, PLEK2, GPR33, SVBP, NFU1, CPN1, TTK, NFIL3, TRIM26, SERP1, NCSTN, CCDC77, STK11IP, SERPINB13, AVP, TSPAN10, SDC4, ADAT2,
APOC2, PCDHB2, VPS11, CBX2, SYCN, RNASE4, GPM6A, SLC2A5, RASIP1, LAMB3, PABPC4, HAUS4, MRPL12, CXCL13, CALML4, GOLGA5, ASF1A, AGMAT, HSPB8, MMP1, CDCA3, ANKRD42, CD38, TRIB3, ROM1,
HNF4A, RETN, TMBIM6, SFSWAP, SCX, PTGDR2, SNX20, CRTAP, MND1, TRH, RAD51AP1, AAAS, ABCG2, EVL, CD74, ASPDH, HLA-DQA1, IDO2, TOE1, ACCS, HOOK2, PRND, KIFC1, ZFYVE1, PRKAB1,
KDF1, CERS4, PRSS23, RPS15, GTF2E2, CCKAR, BCS1L, GYS1, FAM89B, CLDN22, C11orf24, DHCR7, CHAD, C1GALT1, PDCD11, CD96, RPS21, APOA2, TMEM38B, IMMP2L, MBL2, OTUD7B, RBL1, SYAP1, MORN5,
CAPN9, CDK5, C1QC, PDZK1, ADAT1, G3BP1, HHIPL1, DCPH1, TMEM128, TBC1D23, AIF1L, EGFL7, ERP29, SBNO2, DAAM1, PLP2, LSM2, ATP6V1B1, ABHD4, TMEM176A, BRWD3, TDRD3, ZMAT5, CPA1, DNAJB8,
EMG1, METTL22, SOX17, TXNDC5, RNF151, HFM1, RNF121, LMBR1, ENG, LRRC40, C19orf47, AADAC, DDRGK1, FAIM2, GPT, ERLIN2, MICOS13, SLC33A1, ATG10, NOG, IGHMBP2, AMTN, SLC38A11, DPM3, WEE2,
C2, CBX5, PLA2G2D, TUBG2, IGF2BP3, ARRDC1, NRSN2, NPHP1, ARPC1B, KRT25, DUSP23, RAP1GAP2, TMEM101, FGG, ZBP1, VTI1B, UBE3D, BRD8, SLC5A2, SPON2, CDC20, TMEM125, ITGAL, SKIC3, ALDH18A1,
SLC3A1, YIPF6, MATN1, SCAMP2, SLC10A6, CENPL, GTF2H1, CDK20, MTMR10, MRPL58, TNFRSF14, SLC26A2, MFSD1, ATXN7L2, SLC38A7, BID, DPH6, DUOXA1, MARVELD2, ARHGAP22, PDGFD, FBXL21P, METTL21A, ARHGDIB, ZNF226,
HAUS8, OAS1, ZNF518A, CAVIN2, P2RY12, LOC81691, GDF2, MSR1, SLC28A2, PLA2G2C, IL17RB, MED29, JUND, MEGF6, KRCC1, COMMD5, SESN2, SGCA, PROC, MOSPD1, CFAP418, VAMP8, PHF23, PFKL, TRMT11,
RNASE10, MRPS21, PPP1R9B, TOPBP1, BBOX1, AHSG, SSH3, SYK, PLCD1, FCRL5, F3, SLC29A3, RAB27A, DMRT2, RAB39A, LDLRAP1, DNAAF11, PRR5L, CINP, CBY2, ABCA13, PACRGL, DDIT4L, EYA2, THEM5,
MCMDC2, RPUSD1, NANOS1, CEP41, NEU3, TRIM47, DNASE2, CD209, RAD54L, PSMB8, ANO1, FANK1, GTF3C5, PLA2G15, GPX8, SLC19A3, ARL9, RBBP8, GPR85, NUPR1, ELOVL3, TRIM68, NPM2, BFSP2, NDN,
ALOX5AP, ENOX1, MMP11, FCRL1, SRPK1, NCAM2, BAMBI, TCTA, PLA1A, NMI, CRABP1, RFC1, RPS7, NDUFAF1, ATG7, HACL1, GET3, FUCA1, CYP4A22, MOGAT2, TMC6, RANGAP1, GET4, TUFT1, CFAP68,
DEGS2, INO80, GFY, USB1, SLC16A10, PIK3R4, GLB1L2, STAT5B, CCL19, DMTF1, WDHD1, KCNV2, TMEM9, CIITA, PWWP2B, SYNJ1, FIS1, P3H4, HYCC2, EXOSC3, CPVL, AIRE, MRPS23, ASCL1, STC1,
COL6A2, POLD2, MATCAP2, RGMB, HIP1, PRR12, RNPC3, BTN2A2, MAGEB16, LOC152586, PADI6, RNF24, MRPL33, GRAP2, AP4M1, HHAT, IFIT2, RESP18, CLIC1, AKAP3, ZSWIM1, MAPKAP1, PTDSS2, TFB1M, FASTKD5,
SLC7A11, CYREN, RBBP6, RARS1, LAMB2, SLC47A1, LDOC1, LPO, TIMM50, HSD3B7, PEX3, ELF2, IL12B, C3orf62, MMS19, ADCY6, CARHSP1, CCDC181, F2, HEATR6, ENTR1, B3GALNT2, FCGBP, PADI4, RITA1,
TENT5A, GABRP, FEZF1, POU2AF1, SPARC, MASP2, EIF3M, RAX, ARV1, GTF2F2, ENO4, MTHFD2, SLC18A1, TOR1B, GYS2, TRPT1, RFX4, CHD4, GFAP, COL9A1, OLIG1, CD79A, RNF40, FARS2, MTMR9,
UBE2I, ZSCAN21, CREB3L2, ZDHHC20, TMEM144, SFTPD, SLA, SLC26A8, CLCA2, PTPN23, STMN4, HNRNPD, NIM1K, RAB17, TMEM179, SBSN, WIPF1, STK4, ANAPC11, DCAF12L2, LZIC, TXNRD2, BCL2L10, TMPRSS6, OXT,
MET, RPL10, LOX, RUBCNL, MUSTN1, FBXO21, RPF2, AIMP2, SLC25A24, MS4A6A, ASB12, MYO1H, ARHGAP23, DYNC1LI1, BMP2, LRRC26, CASP8, SLC16A14, BORA, ORMDL3, GSN, TGFBR3, PEG10, IRF1, FBXO4,
PRELID3B, CMSS1, BCO1, STRIP1, ZNF276, SERPINE1, ZNG1A, DDX27, ZNF354A, VTN, PCDHB14, IKZF1, MNS1, CCL22, RPL18A, RPGR, DRAM1, CHEK1, PRKCSH, GLTPD2, ISG15, MTTP, FGD6, TACC3, APOBEC3B,
TBC1D32, THNSL2, FBLN1, CUL7, MMACHC, PPEF1, DHTKD1, TRIP4, MRPL32, P2RX1, TMEM63A, DNAI1, RNF170, SYT15, OBP2B, LIPM, PHOSPHO2, FAM110A, MYL12B, DET1, ATP6V0A4, UBE2F, BICRA, COL5A2, FKBP9,
DPYD, ZG16, TMEM168, NUCB2, SPESP1, GTF2H2, ARAF, BPIFB4, RFX1, NUP42, IL21, RCC1, BMAL2, NUP37, MLC1, GJA3, CDC73, FAM47A, KANSL1, BROX, DENND10, NENF, LPAR6, PSAP, CAMSAP1,
EMP3, EML6, KLHL31, LAD1, CENPT, FBXO2, JPT2, HSDL1, PHKA1, FASLG, GK2, AQP3, PIEZO2, ITIH4, HBS1L, GRAMD1A, GAREM2, IFNB1, RRP36, PPP1R26, REEP5, BMP15, RNF185, FBXO32, NME3,
IRAK1, ADH1C, ISLR, MYL6, SPATS2, GPS1, CAV1, COX10, SLC4A11, FREM1, POLD1, NSUN2, LRIG3, LMBRD1, YIPF7, NOTCH3, MMP20, SLC13A3, RCC1L, TSGA10IP, IL7R, TMEM59L, DNASE1L3, MYPN, CORO1A,
PLA2G10, P2RX2, DUS1L, NTRK2, GINS4, PDE6A, NPHS1, EGLN2, PLA2G4A, NUF2, TOR1AIP2, TSLIG3C, POLR1G, HEMGN, HCK, EMCN, ZNF623, TMEM53, BTC, SDS, TMEM120A, OXNAD1, PDZK1IP1, CYP26A1, MAGED2,
PAPOLB, PLEKHA1, IFT27, MAT1A, WDR55, FIGN, AGMO, MANSC1, UBXN2A, CMTM3, JAM2, TMEM217, SCN5A, PAFAH1B2, CYP1A2, NCK2, MAB21L2, ZNF839, RHCG, TMEM234, TMEM9B, RNF122, EHD2, FMC1, METRNL,
MPHOSPH9, FGFR3, NFKBIZ, XRCC2, UGT1A3, TIMP1, IL13RA1, RPS13, SNRNP70

Low expression (561):
ING3, FBXL17, UCP1, CD72, ZNF18, GSPT1, PIGO, AARD, PTK7, GRIK4, OSGEPL1, GFOD1, WIZ, DUSP4, ZNF652, JRKL, OGG1, AKNAD1, TCP11X2, CD34, ARMCX5, HIPK3, SOX5, FIBCD1, EXOC4,
DESI2, NSD3, RASA2, MVB12B, MIPOL1, ACADM, TBL1X, PABPC5, RALGAPB, GABPA, FMO4, FYTTD1, AASS, EXOC5, KSR1, GRB14, FAM185A, PSMD5, TESK1, RAD52, UTP3, AOPEP, GOLPH3, SERAC1, ZFP2,
TENT4B, MRPS25, ZBTB16, PLAC8L1, KATNB1, CREB1, CRACR2B, FUT2, HNRNPUL2, CEL, CBX6, LGR4, TSPYL5, STRIP2, COG6, LAPTM4B, ABCB8, PIH1D1, MFSD12, SLC39A9, WDR20, RCOR1, LARP4, TPRG1, AMBP,
TRIM8, OMD, TMEM44, ZNF786, COL27A1, LRP2, NAPG, SPEN, RALGAPA2, NAV1, SELENOI, TGIF2LX, CIBAR1, SLC12A4, SHROOM2, FSIP2, IQCF5, TAF1B, BLTP3B, SLC25A21, CCNG2, IGF2R, PSMC3, ZFP3, NMNAT1,
RAB11FIP5, NPAT, ZNF326, PCLO, PCM1, KIAA1614, BIN3, VAX2, PDAP1, TBX20, WDTC1, ARHGAP42, POLE4, ZNF827, CORO2B, MKKS, CELSR1, DHX35, FAAH, EGR2, CTDP1, RIPK2, LRRC59, ATG16L1, SLCO5A1,
RBFOX2, ZNF382, STK24, TTLL8, TAF11, SGPL1, COL5A3, ISCA2, APOO, ZCWPW1, PSMC2, PAIP1, METAP1, TM4SF20, TTC21B, SLITRK6, INPP4A, TRAPPC11, NDUFC1, ANKRD35, GRSF1, SH3GL1, CXCR5, ODAM, INTU,
MTRF1L, RNF216, RMP64, PRPF4, DARS1, CEP126, MARK1, MEGF9, COPS3, HELZ, ATP13A3, RAD18, GNG10, CYB5R4, RBM15, ANKRD52, HSD17B7, RB1, MAPK1IP1L, ATG12, ZC3H7B, SLC7A8, TTC19, RAB12, SEMA6C,
OTOP2, FOXK2, RHOBTB2, PANK4, RABEP1, NOXRED1, KIAA0232, CTTN, NAA50, WWOX, ZNF142, EBAG9, ZNF665, GUCY1A2, CHM, XRCC3, GID4, BRD7, CHST14, CEP43, SMAD4, MYOM2, TYW2, PPM1H, MAP2K2,
DEPDC5, CSNK1D, EHMT1, NUDT5, PGBD1, CCDC27, COG5, CALR3, DDX54, SYNDIG1, MYO9B, PRSS37, JAK1, ACP1, MIX23, DBX1, PSME3, ADRM1, TRIM36, SNRPD3, MGAT3, IGFN1, SRSF11, INHBB, WSB2,
GPATCH8, TMEM127, IFI16, CDC16, PMPCA, ERICH3, RNF19B, ZUP1, YIF1A, PRSS21, FOXRED2, HSPBP1, ATP5MF-PTCD1, PIP4P2, TRIO, KIF21B, USP43, SNAP23, IMPG2, FRMPD4, RNF222, SRPK2, IFT57, PCGF3, MXD1,
COX11, LOC100132146, MBTPS2, TUBGCP4, NUP133, LRRFIP1, ACSL4, GABPB2, SPSB1, DAND5, STXBP5L, TBC1D7, ACAT2, CD207, ELP1, NYAP2, PFN1, KRT35, NLN, TMCC2, ZNF846, DVL3, CSPP1, SMC1A, CLPP,
DKK1, ITCH, DRC7, RRAS2, PGS1, GNG12, SUN3, MICU3, SNRNP48, SKIC8, CYTH3, SNN, CCDC121, ELAVL1, DCDC1, SPRED2, VPS13B, ZFAND4, SHC4, C9orf40, PRDM10, YPEL4, BNC2, RUVBL1, CRKL,
CHST10, PAFAH1B3, USP36, ZDHHC14, ABCG8, SYNJ2BP, PIK3CB, MYCT1, ADRA2B, MPEG1, HPS4, LRRIQ1, LRRC52, PHRF1, TBC1D8B, HACD4, CFL1, LRRC14, CCAR1, GGA3, PDHX, DPP8, B3GALT1, PDCD6, MGAT5B,
NFE2L1, TBC1D19, ZCCHC3, TAS2R10, SOWAHB, PRKDC, TGFBRAP1, ADGRG4, PPP1R3A, INTS11, QRSL1, TEDDM1, MITF, DCAF11, USP7, KIF11, EFR3A, ADAMTS17, H1-0, STARD3, CNEP1R1, P2RX6, RBM7, RNF20, COQ9,
CNST, HSD17B1, PRKX, WFDC2, CMIP, STK11, PRORP, ZSWIM7, HAPLN1, NUS1, IRGQ, BAP1, PALM2AKAP2, MED24, YDJC, SLC25A40, SLC9A4, SUCLA2, ATRIP, WDR17, CHERP, PIK3C3, CCDC97, GAL3ST2, PEX13,
SMAD1, DIDO1, HILPDA, YEATS4, FHIP2B, OGDHL, PCNX2, ANKRD34C, ASCC1, ZNF317, TLE2, RARB, NCKIPSD, ARL8B, ME3, STOX2, NAF1, RP2, DUS4L, PORCN, TEX44, DECR2, TMEM25, CCDC138, CNTN4,
PDCD2L, CCT3, ZNF292, MRPL17, SNX29, NCBP2, RO60, SCYL2, COG3, DCAF8, BSN, CLINT1, NPVF, WASF1, PSME4, MMP27, FUT4, EPG5, PAXBP1, XPO5, KBTBD2, JMJD1C, PDE12, GNAL, MAPK8,
ACTL9, INSC, RAD23B, SUPT16H, DSTN, NEK1, KCNK7, CLCN1, PPP1R2, GRIN2D, H2BW2, CEP55, TMEM61, PCDHGB4, TP53INP2, PNLIPRP1, NEB, KIAA2013, BEND3, EGLN1, SLC25A44, GZF1, LBR, ZNF560, APBB2,
ARHGAP32, DDX19A, CYRIB, C12orf42, JHY, SUDS3, MSL2, PLEKHH2, VPS52, FZD10, QTGAL, SNRNP200, FBXO27, BLTP3A, C11orf97, RNF217, GPR35, ARHGEF37, MARCHF11, JADE2, LRRTM3, ING2, BOD1L1, GNPDA1, AMN1,
SCN8A, FEN1, CKLF, ZBTB40, MTMR3, MBD2, NTAQ1, CAVIN4, EIF4E2, OGFRL1, KRT222, NEUROD6, SLC25A36, TYSND1, MIEF1, MRPL11, DGKQ, UPF3A, TRUB1, SZT2, GIPR, MFAP3L, COMMD9, CEP20, KPNA2,
CEP128, KIF1C, RWDD1, DENND4B, EIF3J, ZDHHC24, NCBP1, SMG1, C4orf46, PTER, ZNF212, GPCPD1, MYBPC1, DDX47, OSTN, SMNDC1, OLA1, BIVM, GNG13, SPPL2C, RNF166, OGDH, CCDC159, IQCJ, GPR158,
SRM, ZNF729, ZC2HC1A, CDC25B, CATSPERB, RSF1, BRF2, CADM2, IFT46, PIERCE1, MAMSTR, MTDH, FPGT, SDHAF3, FASTKD1, ATP6AP2, ELAC2, DRC2, COMMD4, PLCXD3, TMEM256, ZBBX, ZNF608, YBEY, ETNK2,
P2RX4, KCP, RHOT1, PPARGC1B, ILRUN, GLT1D1, SIK2, CIMAP1A, SS18, RBBP4, QPRT
